oxidoreductase activity, acting on the CH-CH group of donors
Bos taurus, Gene Ontology annotations

Catalysis of an oxidation-reduction (redox) reaction in which a CH-CH group acts as a hydrogen or electron donor and reduces a hydrogen or electron acceptor.

Identifier: GO:0016627
Parent terms: is a oxidoreductase activity
Child terms with annotated genes: succinate dehydrogenase activity (2); dihydroorotate dehydrogenase activity (1); oxidoreductase activity, acting on the CH-CH group of donors, NAD or NADP as acceptor (29); oxidoreductase activity, acting on the CH-CH group of donors, oxygen as acceptor (8); oxidoreductase activity, acting on the CH-CH group of donors, quinone or related compound as acceptor (3); steroid dehydrogenase activity, acting on the CH-CH group of donors (3); all-trans-retinol 13,14-reductase activity (1); oxidoreductase activity, acting on the CH-CH group of donors, with a flavin as acceptor (12); protoporphyrinogen oxidase activity (1)
Aspect: molecular function
Evidence codes: IEA electronic annotation

Genes annotated directly: enables, IEA (24):
ACOX2, TECRL, ACAD8, ACAD11, ACADL, SRD5A1, ACOXL, ACOX3, IVD, ACADSB, GCDH, DHODH, ACADM, LOC511425, ACADVL, ACADS, ACOX1, ACAD9, SDHA, SRD5A2, TECR, SRD5A3, ACAD10, DPYD

Further genes annotated to more specific terms (29):
- FASN (fatty acid synthase)
- MECR (mitochondrial trans-2-enoyl-CoA reductase)
- PECR (peroxisomal trans-2-enoyl-CoA reductase)
- PTGES2 (prostaglandin E synthase 2)
- BLVRB (biliverdin reductase B)
- PPOX (protoporphyrinogen oxidase)
- DHDH (dihydrodiol dehydrogenase)
- PTGR3 (prostaglandin reductase 3)
- CRAT (carnitine O-acetyltransferase)
- DHCR7 (7-dehydrocholesterol reductase)
- DUS2 (dihydrouridine synthase 2)
- PTGR1 (prostaglandin reductase 1)
- DHCR24 (24-dehydrocholesterol reductase)
- LBR (lamin B receptor)
- TM7SF2 (transmembrane 7 superfamily member 2)
- RETSAT (retinol saturase)
- RSAD1 (radical S-adenosyl methionine domain containing 1)
- AKR1D1 (aldo-keto reductase family 1 member D1)
- DECR2 (2,4-dienoyl-CoA reductase 2)
- BLVRA (biliverdin reductase A)
- DUS1L (dihydrouridine synthase 1 like)
- PTGR2 (prostaglandin reductase 2)
- DECR1 (2,4-dienoyl-CoA reductase 1)
- CPOX (coproporphyrinogen oxidase)
- BDH2 (3-hydroxybutyrate dehydrogenase 2)
- TBXAS1 (thromboxane A synthase 1)
- SDHB (succinate dehydrogenase complex iron sulfur subunit B)
- A0AAA9SHN2
- DUS3L (dihydrouridine synthase 3 like)
